Pyruvate Metabolism And Citric Acid (TCA) Cycle R-HSA-71406
Homo sapiens, Enrichr library Reactome 2022

Set type: genes taking part in a curated pathway
Resource: https://reactome.org/download-data

Genes (54):
- IDH2 (isocitrate dehydrogenase (NADP(+)) 2)
- PPARD (peroxisome proliferator activated receptor delta)
- OGDH (oxoglutarate dehydrogenase)
- RXRA (retinoid X receptor alpha)
- LDHC (lactate dehydrogenase C)
- DLST (dihydrolipoamide S-succinyltransferase)
- PDK3 (pyruvate dehydrogenase kinase 3)
- LDHD (lactate dehydrogenase D)
- LDHAL6A (lactate dehydrogenase A like 6A)
- PDPK1 (3-phosphoinositide dependent protein kinase 1)
- HAGH (hydroxyacylglutathione hydrolase)
- SLC16A8 (solute carrier family 16 member 8)
- SUCLG2 (succinate-CoA ligase GDP-forming subunit beta)
- PDHB (pyruvate dehydrogenase E1 subunit beta)
- PCDHGA5 (protocadherin gamma subfamily A, 5)
- LDHAL6B (lactate dehydrogenase A like 6B)
- ADHFE1 (alcohol dehydrogenase iron containing 1)
- PLPP6 (phospholipid phosphatase 6)
- MDH2 (malate dehydrogenase 2)
- MPC1 (mitochondrial pyruvate carrier 1)
- PCDHB16 (protocadherin beta 16)
- PDPR (pyruvate dehydrogenase phosphatase regulatory subunit)
- PDK4 (pyruvate dehydrogenase kinase 4)
- VDAC1 (voltage dependent anion channel 1)
- SDHA (succinate dehydrogenase complex flavoprotein subunit A)
- IDH3B (isocitrate dehydrogenase (NAD(+)) 3 non-catalytic subunit beta)
- NNT (nicotinamide nucleotide transhydrogenase)
- GLO1 (glyoxalase I)
- L2HGDH (L-2-hydroxyglutarate dehydrogenase)
- SLC16A3 (solute carrier family 16 member 3)
- LDHA (lactate dehydrogenase A)
- SLC16A1 (solute carrier family 16 member 1)
- SUCLG1 (succinate-CoA ligase GDP/ADP-forming subunit alpha)
- ACO2 (aconitase 2)
- BSG (basigin (Ok blood group))
- IDH3G (isocitrate dehydrogenase (NAD(+)) 3 non-catalytic subunit gamma)
- D2HGDH (D-2-hydroxyglutarate dehydrogenase)
- PDP2 (pyruvate dehydrogenase phosphatase catalytic subunit 2)
- PDK2 (pyruvate dehydrogenase kinase 2)
- DLAT (dihydrolipoamide S-acetyltransferase)
- SUCLA2 (succinate-CoA ligase ADP-forming subunit beta)
- PDHA2 (pyruvate dehydrogenase E1 subunit alpha 2)
- CS (citrate synthase)
- FAHD1 (FAH domain containing oxaloacetate decarboxylase 1)
- IDH3A (isocitrate dehydrogenase (NAD(+)) 3 catalytic subunit alpha)
- PCDHB11 (protocadherin beta 11)
- GSTZ1 (glutathione S-transferase zeta 1)
- LDHB (lactate dehydrogenase B)
- LDLR (low density lipoprotein receptor)
- MPC2 (mitochondrial pyruvate carrier 2)
- SDHB (succinate dehydrogenase complex iron sulfur subunit B)
- PDHX (pyruvate dehydrogenase complex component X)
- SDHD (succinate dehydrogenase complex subunit D)
- PDHA1 (pyruvate dehydrogenase E1 subunit alpha 1)
